Organism: Escherichia coli K-12
Source: Gene Ontology annotations
Aspect: molecular function
Evidence codes: IBA biological aspect of ancestor; IMP mutant phenotype; ISM sequence model

Genes annotated directly (1):
- murP (N-acetylmuramic acid-specific PTS enzyme IICB component/anhydro-N-acetylmuramic acid transporter): enables, IMP PMID:15060041; IBA; ISM PMID:15060041

GO term: protein-phosphocysteine-N-acetylmuramate phosphotransferase system transporter activity
Catalysis of the PEP-dependent, phosphoryl transfer-driven transport of substances across a membrane. The transport happens by catalysis of the reaction: protein S-phosphocysteine + N-acetylmuramate (out) = protein cysteine + N-acetylmuramate-6-phosphate (in).
Identifier: GO:0090588
Parent terms: is a protein-phosphocysteine-sugar phosphotransferase activity
